mmu-miR-878-3p
Mus musculus, DIANA-TarBase v9

Targets supported by HITS-CLIP (5):
- Dock10 (dedicator of cytokinesis 10)
- Dpp8 (dipeptidylpeptidase 8)
- Maml1 (mastermind like transcriptional coactivator 1)
- Osgin2 (oxidative stress induced growth inhibitor family member 2)
- Ssh2 (slingshot protein phosphatase 2)
